# mRNA 5'-cap (guanine-N7-)-methyltransferase activity

Organism: Schizosaccharomyces pombe
Source: Gene Ontology annotations
Aspect: molecular function
Evidence codes: IBA biological aspect of ancestor; IEA electronic annotation; IGI genetic interaction

Catalysis of the reaction: S-adenosyl-L-methionine + G(5')pppR-RNA = S-adenosyl-L-homocysteine + m7G(5')pppR-RNA. m7G(5')pppR-RNA is mRNA containing an N7-methylguanine cap; R may be guanosine or adenosine.

Genes annotated directly (1):
- pcm1 (mRNA 5'-cap (guanine-N7-)-methyltransferase Pcm1): enables, IGI with UniProtKB:P32783 (part of 7-methylguanosine mRNA capping) PMID:10347220; IEA; IBA

Identifier: GO:0004482
Parent terms: is a N-methyltransferase activity; is a mRNA methyltransferase activity
